Hrd1p ubiquitin ligase ERAD-L complex (GO:0000839)
Mus musculus, miEAA, GO Annotations indirect mature

microRNAs (9):
mmu-miR-17-5p, mmu-miR-223-3p, mmu-miR-9-5p, mmu-miR-335-3p, mmu-miR-425-5p, mmu-miR-129-5p, mmu-miR-450b-5p, mmu-miR-153-3p, mmu-miR-448-3p
